GPI-anchor transamidase complex
Schizosaccharomyces pombe, Gene Ontology annotations

An enzyme complex which in humans and yeast consists of at least five proteins; for example, the complex contains GAA1, GPI8, PIG-S, PIG-U, and PIG-T in human, and Gaa1p, Gab1p, Gpi8p, Gpi16p, and Gpi17p in yeast. Catalyzes the posttranslational attachment of the carboxy-terminus of a precursor protein to a GPI-anchor.

Identifier: GO:0042765
Synonyms: GPIT complex
Parent terms: is a caspase complex; is a membrane protein complex; is a endoplasmic reticulum protein-containing complex; is a transferase complex; part of endoplasmic reticulum membrane
Aspect: cellular component
Evidence codes: IBA biological aspect of ancestor; IEA electronic annotation; NAS non-traceable author statement

Genes annotated directly (5):
- gaa1 (GPI-anchor transamidase complex subunit Gaa1): part of, NAS PMID:15003443; IEA; IBA
- gab1 (Pig-U family GPI transamidase subunit): part of, NAS PMID:15003443; IEA; IBA
- gpi16 (pig-T family GPI synthesis protein): part of, NAS PMID:15003443; IEA; IBA
- gpi17 (putative pig-S family phosphatidylinositol-glycan biosynthesis protein): part of, NAS PMID:15003443; IEA; IBA
- gpi8 (GPI-anchor transamidase): part of, NAS PMID:15003443; IEA; IBA
